Gene set: LINC01671
Species: Homo sapiens
Database: Enrichr library lncHUB lncRNA Co-Expression
Set type: genes whose expression correlates most with the named gene across public RNA-seq samples
Resource: https://amp.pharm.mssm.edu/lnchub/

Genes (100):
- CRIM1 (cysteine rich transmembrane BMP regulator 1)
- TMEM140 (transmembrane protein 140)
- GALNT14 (polypeptide N-acetylgalactosaminyltransferase 14)
- SLC47A1 (solute carrier family 47 member 1)
- EGLN3 (egl-9 family hypoxia inducible factor 3)
- HNF1B (HNF1 homeobox B)
- TAL2 (TAL bHLH transcription factor 2)
- SLC5A10 (solute carrier family 5 member 10)
- FXYD2 (FXYD domain containing ion transport regulator 2)
- SLCO4C1 (solute carrier organic anion transporter family member 4C1)
- BKGD (beta-keto-L-gulonate decarboxylase)
- TRABD2B (TraB domain containing 2B)
- FAM13A (family with sequence similarity 13 member A)
- ACAD11 (acyl-CoA dehydrogenase family member 11)
- TINAG (tubulointerstitial nephritis antigen)
- PKHD1 (PKHD1 ciliary IPT domain containing fibrocystin/polyductin)
- FBXL5 (F-box and leucine rich repeat protein 5)
- CLCN5 (Cl-/H+ antiporter 5)
- SLC28A1 (solute carrier family 28 member 1)
- GAL3ST1 (galactose-3-O-sulfotransferase 1)
- ZNF395 (zinc finger protein 395)
- CLEC18C (C-type lectin domain family 18 member C)
- BBOX1 (gamma-butyrobetaine hydroxylase 1)
- POFUT4 (protein O-fucosyltransferase 4)
- UGT2A3 (UDP glucuronosyltransferase family 2 member A3)
- ASPA (aspartoacylase)
- SLC16A4 (solute carrier family 16 member 4)
- KRABD3 (KRAB domain containing 3)
- POU3F3 (POU class 3 homeobox 3)
- CLTRN (collectrin, amino acid transport regulator)
- PLIN2 (perilipin 2)
- SLC3A1 (solute carrier family 3 member 1)
- TM4SF18 (transmembrane 4 L six family member 18)
- BLOC1S5 (biogenesis of lysosomal organelles complex 1 subunit 5)
- NPR3 (natriuretic peptide receptor 3)
- HILPDA (hypoxia inducible lipid droplet associated)
- ALPK2 (alpha kinase 2)
- TCN2 (transcobalamin 2)
- KANSL1L (KAT8 regulatory NSL complex subunit 1 like)
- INSR (insulin receptor)
- RBP5 (retinol binding protein 5)
- SLC15A4 (solute carrier family 15 member 4)
- ENPP3 (ectonucleotide pyrophosphatase/phosphodiesterase 3)
- IVNS1ABP (influenza virus NS1A binding protein)
- CDK18 (cyclin dependent kinase 18)
- TNIP1 (TNFAIP3 interacting protein 1)
- SEC14L6 (SEC14 like lipid binding 6)
- PECAM1 (platelet and endothelial cell adhesion molecule 1)
- SLC6A3 (solute carrier family 6 member 3)
- BICC1 (BicC family RNA binding protein 1)
- CCDC198 (coiled-coil domain containing 198)
- BIVM (basic, immunoglobulin-like variable motif containing)
- PRKAA2 (protein kinase AMP-activated catalytic subunit alpha 2)
- TLR3 (toll like receptor 3)
- FBXO16 (F-box protein 16)
- SLC6A13 (solute carrier family 6 member 13)
- CLEC18B (C-type lectin domain family 18 member B)
- SLC17A3 (solute carrier family 17 member 3)
- TMEM37 (transmembrane protein 37)
- COXFA4L2 (cytochrome c oxidase hypoxia associated subunit FA4L2)
- CUBN (cubilin)
- ARHGEF28 (Rho guanine nucleotide exchange factor 28)
- FAM149A (family with sequence similarity 149 member A)
- FLT1 (fms related receptor tyrosine kinase 1)
- SNX29 (sorting nexin 29)
- NRP1 (neuropilin 1)
- KDR (kinase insert domain receptor)
- PLVAP (plasmalemma vesicle associated protein)
- ANGPTL4 (angiopoietin like 4)
- SLC22A11 (solute carrier family 22 member 11)
- KSR1 (kinase suppressor of ras 1)
- SLC22A2 (solute carrier family 22 member 2)
- SEMA5B (semaphorin 5B)
- FBXO17 (F-box protein 17)
- COL23A1 (collagen type XXIII alpha 1 chain)
- NPHP3-ACAD11 (NPHP3-ACAD11 readthrough (NMD candidate))
- CNDP2 (carnosine dipeptidase 2)
- SLC16A12 (solute carrier family 16 member 12)
- HPCAL1 (hippocalcin like 1)
- SLC37A4 (solute carrier family 37 member 4)
- PFKP (phosphofructokinase, platelet)
- PDZK1 (PDZ domain containing 1)
- SMPDL3A (sphingomyelin phosphodiesterase acid like 3A)
- ENPEP (glutamyl aminopeptidase)
- VCAM1 (vascular cell adhesion molecule 1)
- GPR4 (G protein-coupled receptor 4)
- NAT8 (N-acetyltransferase 8 (putative))
- RCBTB2 (RCC1 and BTB domain containing protein 2)
- TSPAN12 (tetraspanin 12)
- ARHGAP24 (Rho GTPase activating protein 24)
- ADSS1 (adenylosuccinate synthase 1)
- ESM1 (endothelial cell specific molecule 1)
- HAVCR1 (hepatitis A virus cellular receptor 1)
- DAB2 (DAB adaptor protein 2)
- EXOC3L2 (exocyst complex component 3 like 2)
- PKD2 (polycystin 2, transient receptor potential cation channel)
- CRYZ (crystallin zeta)
- CLEC18A (C-type lectin domain family 18 member A)
- ANXA4 (annexin A4)
- PREPL (prolyl endopeptidase like)
